Transthyretin messenger RNA (TTR mRNA)
Therapeutic Target Database, successful target

Gene: TTR
Synonyms: Transthyretin (mRNA); TBPA (mRNA); Prealbumin (mRNA); PALB (mRNA); ATTR (mRNA)
Class: mRNA target
Function: Probably transports thyroxine from the bloodstream to the brain. Thyroid hormone-binding protein.

Drugs by highest clinical status
Approved: Patisiran; Eplontersen; Vutrisiran
Phase 3: Revusiran; ISIS-TTR
Phase 1: ALN-TTR01
